Organism: Homo sapiens
Source: Harmonizome dataset GWASdb SNP-Phenotype Associations
Set type: phenotype
Association: gene-phenotype associations by manual GWAS curation
Measurement: genetic association by data aggregation from genome-wide association and other genetic association studies

Genes (365):
HLA-DRA, IL23R, STAT4, TSBP1, LPP, ATG16L1, NOTCH4, TNXB, BLTP1, OTUD3, ATXN2, ITGAM, HLA-DPA1, ERBB3, BAG6, TAP2, MCCD1, CARINH, HLA-F-AS1, EHMT2, CLEC16A, HLA-DMB, C2, NAA25, CD58,
NKX2-3, ETS1, CTSH, HLA-DQA2, HLA-DQB2, HLA-DRB4, IL13, EVI5, TAGAP, ZGPAT, CFB, TRAF1, TNFRSF1A, TNFSF14, AHI1, TNPO3, LACC1, BTNL2, PUS10, TNIP1, HLA-DQA1, TNFAIP3, GSDMB, CEP43, MST1,
MMEL1, BACH2, GLIS3, ANKRD55, CD86, SIRPG, IL2RA, HLA-DMA, CCR6, CD69, IFIH1, PRKD2, CYP24A1, METTL1, CDSN, PSORS1C1, POU5F1, CTLA4, CBLB, STAT3, SP140, PTPN2, TNFSF15, TCF19, SLC30A7,
KIF1B, BANK1, RNF5, BRD2, NCOA5, SPRED2, PPT2, CDKAL1, ZMIZ1, STAT2, LOC100506459, ITLN1, JAZF1, INAVA, ATXN2L, AGAP2, HORMAD2, SBNO2, DHX16, ICOSLG, AGER, TIMMDC1, MALT1, CD247, CD6,
IGF2, PHRF1, DKKL1, MAPK1, ZNF767P, SKAP2, ICOS, RNASEL, HLA-DPB1, PXK, PLEK, PVT1, ARHGAP31, CD40, CLECL1, CD226, SPATA2, MPV17L2, MERTK, C6orf15, ADAD1, SLC15A2, UBASH3A, BATF, CIMAP1B,
IL7R, CTNNA3, MLANA, ZFP90, LOC100506047, SLC44A4, IL17REL, MACIR, FAM107A, HLA-F, RPS6KB1, KCNMA1, ZBTB46, MANBA, SOX5, PRRC2A, HSPA1L, WHR1, MGAT5, EPS15L1, SKIC2, HCG22, HACE1, PRKRA, SPEF2,
LOC100294145, NELFE, SAE1, AK5, SUMF1, MSH5, MPHOSPH9, MYNN, SNHG28, TMEM39A, CLSTN2, SYK, GRB10, ARHGEF10, GPC5, PVR, ZNF433, KIF21B, VAV2, TRIM31, KANK1, MUCL3, LINC01551, ASAP1, PDZRN4,
CSMD1, LEKR1, NDFIP1, DNAJB11, RAPGEF5, RPL5, RREB1, RELN, FCRL3, NRXN1, MOG, C1GALT1, ALPK2, TRIM2, EGFL6, CHST12, PLCL2, NLRP11, CARMIL1, SLC24A3, TIAM1, TOGARAM2, TLL1, PCSK5, YWHAG,
MET, AXDND1, OPCML, TG, KPNB1, IL12A, LOC100506023, NCKAP5, GPR75-ASB3, SAMD12, VTI1A, POPDC3, POU2F3, FHIT, DDX39B, IMMP2L, HSDL1, ETV6, CDH18, PCDH7, DYSF, DIPK1A, ELMO1, ERBB4, PHACTR2,
HS6ST3, TRIM10, HDAC9, SDCBP2, NXN, TBC1D4, CLDN14, RNF213, PARD3B, TNKS, SMAD3, EFNA5, APBB1IP, MCTP2, CNDP2, GRM7, DGKQ, DPPA2, PKIA, HEMK1, RBMS3, CCHCR1, MAML3, GATC, CYFIP1,
NKAIN2, ALDH1A2, EVA1A, HSD17B2, CD300A, ZNF423, NSD1, CASK, COL27A1, SLIT3, NPHS2, DENND1A, ERG, TGFBR3, LRRC4C, PSORS1C2, ANKRD26P3, GRIK1, NRG1, GALNT17, CTNND2, STX8, E2F5, MAGEB10, TNP2,
RBFOX1, TRAPPC9, ST6GALNAC3, LOC388210, CACNA2D1, CPVL, MUC22, PTCHD1-AS, CPE, KSR2, ARHGEF12, CADM2, MUC21, SYN3, ZBTB20, CRACD, CPNE4, AACS, RIN2, BABAM2, ARHGEF3, TRIM26, ASB3, APOM, DNAAF4,
A2ML1, PLXNA2, CNTN6, ROBO2, OSBP2, NCF4, IL6, EPHA6, SFSWAP, LOC158435, RPS6KA1, ARHGAP17, PPP3CA, ZFP69, IL7, RAB3B, HNRNPLL, RRP1B, ALK, ARMC9, GFI1, AGBL1, KDM4C, TSPAN16, IRAK2,
GRIK4, GIMAP1-GIMAP5, DSCAML1, NOL10, TENM4, CENPM, AGPAT1, CHODL, RSPO2, NPAS3, C1QB, SUSD3, DOCK2, SORBS2, CADPS2, FBXO32, USP8, HPGDS, DNM3, LRRK1, UNC5B, PTGER3, CTNNA2, ICAM3, PDZD2,
CDH11, TTYH2, IL12RB2, HAPLN1, COL25A1, PAK5, TAFA1, MXD1, HDGFL3, DIAPH1, CYB5B, LOC440600, KLRB1, DSCAM, STK39

Set: osteosclerosis of the ulna
Osteosclerosis (increased density related to increased bone mass) of the ulna. (Human Phenotype Ontology, HP_0003991)
Link: http://jjwanglab.org/gwasdb/gwasdb2/gwasdb2/go_trait/HP:0003991
